perioptic mesenchyme
Mus musculus, Alliance of Genome Resources curated wild-type expression

Identifier: EMAPA:17167
Parent terms: is a eye mesenchyme; part of eye
Aspect: anatomical structure

Genes expressed here (95):
- Acvr2a (activin receptor IIA): (TS20, RNA in situ) PMID:7821227
- Adamts19 (ADAM metallopeptidase with thrombospondin type 1 motif 19): (TS23, RNA in situ) PMID:21267068
- Adra2a (adrenergic receptor, alpha 2a): (TS22, RNA in situ) PMID:9415717
- Aldh1a2 (aldehyde dehydrogenase family 1, subfamily A2): (TS22, RNA in situ) PMID:9106168
- Axin2 (axin 2): (TS20, RNA in situ) PMID:20122913
- Bmp2 (bone morphogenetic protein 2): (TS21, RNA in situ) PMID:8651889
- Bmpr1b (bone morphogenetic protein receptor, type 1B): (TS20, RNA in situ) PMID:7750489
- Brme1 (break repair meiotic recombinase recruitment factor 1): (TS23, RNA in situ) PMID:21267068
- Calb1 (calbindin 1): (TS23, RNA in situ) PMID:21267068
- Cdh11 (cadherin 11): (TS24, RNA in situ) PMID:11180952; (TS20, RNA in situ) PMID:11180952; 2 more
- Chd2 (chromodomain helicase DNA binding protein 2): (TS22, RNA in situ) PMID:30277262
- Col11a1 (collagen, type XI, alpha 1): (TS23, RNA in situ) PMID:9560475
- Col1a1 (collagen, type I, alpha 1): (TS20, RNA in situ) PMID:8944545; (TS21, RNA in situ) PMID:8944545
- Col1a2 (collagen, type I, alpha 2): (TS22, RNA in situ) PMID:11180952; (TS21, RNA in situ) PMID:11180952
- Col2a1 (collagen, type II, alpha 1): (TS22, RNA in situ) PMID:9112989; (TS22, RNA in situ) PMID:1879363
- Crebbp (CREB binding protein): (TS19, immunohistochemistry) PMID:17467007
- Crym (crystallin, mu): (TS23, RNA in situ) PMID:21267068
- Cxcl12 (C-X-C motif chemokine ligand 12): (TS21, RNA in situ) PMID:22248045; (TS19, RNA in situ) PMID:23727298
- Cxcl14 (C-X-C motif chemokine ligand 14): (TS22, RNA in situ) PMID:23727298
- Dkk1 (dickkopf WNT signaling pathway inhibitor 1): (TS20, RNA in situ) PMID:20144607
- Dkk2 (dickkopf WNT signaling pathway inhibitor 2): (TS20, RNA in situ) PMID:20122913; (TS20, RNA in situ) PMID:18367164
- Emilin1 (elastin microfibril interfacer 1): (TS21, RNA in situ) PMID:12475644
- Ep300 (E1A binding protein p300): (TS19, immunohistochemistry) PMID:17467007
- Epyc (epiphycan): (TS23, RNA in situ) PMID:21267068
- Eya2 (EYA transcriptional coactivator and phosphatase 2): (TS20, knock-in reporter) PMID:33715274; (TS20, RNA in situ) PMID:9006082; 3 more
- Fat1 (FAT atypical cadherin 1): (TS20, RNA in situ) PMID:30862798; (TS19, RNA in situ) PMID:30862798
- Fat4 (FAT atypical cadherin 4): (TS20, RNA in situ) PMID:30862798; (TS19, RNA in situ) PMID:30862798
- Fgf10 (fibroblast growth factor 10): (TS22, RNA in situ) PMID:10964474; (TS22, RNA in situ) PMID:16123981; 4 more
- Fgf7 (fibroblast growth factor 7): (TS23, RNA in situ) PMID:10964474; (TS23, RNA in situ) PMID:38921483
- Fgfr2 (fibroblast growth factor receptor 2): (TS23, RNA in situ) PMID:38921483
- Fn1 (fibronectin 1): (TS21, immunohistochemistry) PMID:12242711
- Foxc1 (forkhead box C1): (TS20, immunohistochemistry) PMID:32034090; (TS20, knock-in reporter) PMID:10395790; 2 more
- Foxc2 (forkhead box C2): (TS19, RNA in situ) PMID:9409679; (TS18, immunohistochemistry) PMID:27783871
- Foxf2 (forkhead box F2): (TS20, RNA in situ) PMID:14745957
- Foxl2 (forkhead box L2): (TS20, RNA in situ) PMID:41253813; (TS20, RNA in situ) PMID:24565867; 2 more
- Fscn1 (fascin actin-bundling protein 1): (TS20, RNA in situ) PMID:15465486; (TS22, RNA in situ) PMID:15465486
- Fst (follistatin): (TS20, RNA in situ) PMID:7821227
- Gas1 (growth arrest specific 1): (TS22, RNA in situ) PMID:11572986; (TS22, RNA in situ) PMID:11231094
- Gata3 (GATA binding protein 3): (TS23, RNA in situ) PMID:21267068
- Gja1 (gap junction protein, alpha 1): (TS20, immunohistochemistry) PMID:1315676
- Gli1 (GLI-Kruppel family member GLI1): (TS23, RNA in situ) PMID:34353359; (TS22, RNA in situ) PMID:8150204; 1 more
- Gli2 (GLI-Kruppel family member GLI2): (TS22, RNA in situ) PMID:8150204
- Gli3 (GLI-Kruppel family member GLI3): (TS22, RNA in situ) PMID:8150204
- Hhip (Hedgehog-interacting protein): (TS20, RNA in situ) PMID:18417110; (TS23, RNA in situ) PMID:34353359
- Hs6st2 (heparan sulfate 6-O-sulfotransferase 2): (TS22, RNA in situ) PMID:15499561
- Igf2 (insulin-like growth factor 2): (TS20, RNA in situ) PMID:11180952; (TS21, RNA in situ) PMID:11180952; 1 more
- Inhba (inhibin beta-A): (TS20, RNA in situ) PMID:7821227
- Irx5 (Iroquois homeobox 5): (TS20, RNA in situ) PMID:41253813
- Jun (Jun proto-oncogene, AP-1 transcription factor subunit): (TS20, RNA in situ) PMID:39320016; (TS20, immunohistochemistry) PMID:39320016
- Lrrtm1 (leucine rich repeat transmembrane neuronal 1): (TS23, RNA in situ) PMID:21267068
- Lum (lumican): (TS22, RNA in situ) PMID:9606218
- Mcc (mutated in colorectal cancers): (TS20, knock-in reporter) PMID:22016184; (TS19, knock-in reporter) PMID:22016184
- Mdk (midkine): (TS22, RNA in situ) PMID:30825522; (TS22, immunohistochemistry) PMID:7867507
- Mta1 (metastasis associated 1): (TS22, RNA in situ) PMID:30786278; (TS24, RNA in situ) PMID:30786278
- Mylpf (myosin light chain, phosphorylatable, fast skeletal muscle): (TS19, RNA in situ) PMID:8076526
- Myod1 (myogenic differentiation 1): (TS19, RNA in situ) PMID:8076526
- Myog (myogenin): (TS19, RNA in situ) PMID:8076526
- Nell2 (NEL-like 2): (TS23, RNA in situ) PMID:21267068
- Nid1 (nidogen 1): (TS20, RNA in situ) PMID:7789273
- Npnt (nephronectin): (TS22, RNA in situ) PMID:38246333
- Nr2f1 (nuclear receptor subfamily 2, group F, member 1): (TS20, RNA in situ) PMID:7708064; (TS22, RNA in situ) PMID:7708064
- Nr2f2 (nuclear receptor subfamily 2, group F, member 2): (TS20, RNA in situ) PMID:7708064; (TS22, RNA in situ) PMID:7708064
- Ntf3 (neurotrophin 3): (TS21, knock-in reporter) PMID:8922422
- Palm (paralemmin): (TS19, immunohistochemistry) PMID:15969763
- Patj (PATJ, crumbs cell polarity complex component): (TS20, immunohistochemistry) PMID:25636444
- Pdgfra (platelet derived growth factor receptor, alpha polypeptide): (TS22, RNA in situ) PMID:1451656
- Penk (preproenkephalin): (TS21, RNA in situ) PMID:11180952; (TS20, RNA in situ) PMID:11180952
- Pitx2 (paired-like homeodomain transcription factor 2): (TS23, RNA in situ) PMID:21267068; (TS20, immunohistochemistry) PMID:32034090; 5 more
- Prrx2 (paired related homeobox 2): (TS22, RNA in situ) PMID:1680375
- Ptch1 (patched 1): (TS23, RNA in situ) PMID:34353359; (TS20, RNA in situ) PMID:18417110
- Rara (retinoic acid receptor, alpha): (TS20, RNA in situ) PMID:9240560
- Rarb (retinoic acid receptor, beta): (TS25, RNA in situ) PMID:9240560; (TS20, RNA in situ) PMID:9240560
- Rarg (retinoic acid receptor, gamma): (TS25, RNA in situ) PMID:9240560; (TS20, RNA in situ) PMID:9240560
- Rbp1 (retinol binding protein 1, cellular): (TS21, RNA in situ) PMID:15765518
- Rgma (repulsive guidance molecule family member A): (TS20, RNA in situ) PMID:14678836
- Rxra (retinoid X receptor alpha): (TS21, immunohistochemistry) PMID:14742273
- Sema3a (sema domain, immunoglobulin domain (Ig), short basic domain, secreted, (semaphorin) 3A): (TS24, RNA in situ) PMID:9204478
- Serpinh1 (serine (or cysteine) peptidase inhibitor, clade H, member 1): (TS22, immunohistochemistry) PMID:8944545; (TS21, immunohistochemistry) PMID:8944545; 1 more
- Sfi1 (Sfi1 homolog, spindle assembly associated (yeast)): (TS23, RNA in situ) PMID:21267068
- Slitrk6 (SLIT and NTRK-like family, member 6): (TS23, RNA in situ) PMID:14643680; (TS23, RNA in situ) PMID:21267068; 1 more
- Smoc2 (SPARC related modular calcium binding 2): (TS22, knock-in reporter) PMID:32908163
- Spry1 (sprouty RTK signaling antagonist 1): (TS20, RNA in situ) PMID:24055172
- Stat3 (signal transducer and activator of transcription 3): (TS22, RNA in situ) PMID:11180952
- Stra6 (stimulated by retinoic acid gene 6): (TS25, immunohistochemistry) PMID:9203140; (TS21, RNA in situ) PMID:9203140; 1 more
- Sulf1 (sulfatase 1): (TS24, RNA in situ) PMID:20503373; (TS22, RNA in situ) PMID:20503373
- Sulf2 (sulfatase 2): (TS24, RNA in situ) PMID:20503373; (TS22, RNA in situ) PMID:20503373
- Tbx18 (T-box18): (TS23, RNA in situ) PMID:21267068
- Tbx2 (T-box 2): (TS19, RNA in situ) PMID:19576202
- Tbx22 (T-box 22): (TS21, RNA in situ) PMID:41253813; (TS20, RNA in situ) PMID:41253813
- Tfap2a (transcription factor AP-2, alpha): (TS18, immunohistochemistry) PMID:27783871
- Tgfbi (transforming growth factor, beta induced): (TS23, RNA in situ) PMID:10913330
- Tnfrsf19 (tumor necrosis factor receptor superfamily, member 19): (TS23, RNA in situ) PMID:21267068
- Tsc22d1 (TSC22 domain family, member 1): (TS22, RNA in situ) PMID:16759280
- Wnt11 (WNT family member 11): (TS20, RNA in situ) PMID:7547479
- Yap1 (yes-associated protein 1): (TS21, immunohistochemistry) PMID:27616714
